# coenzyme A diphosphatase activity

Organism: Bos taurus
Source: Gene Ontology annotations
Aspect: molecular function
Evidence codes: IBA biological aspect of ancestor; IEA electronic annotation; ISS sequence or structural similarity

Catalysis of the reaction: an acyl-coenzyme A or its derivatives + H2O = adenosine 3',5'-bisphosphate + an acyl-4'-phosphopantetheine + 2 H+. This reaction can also use coenzyme A as a substrate.

Genes annotated directly (1):
- FITM2 (fat storage inducing transmembrane protein 2): enables, IEA; ISS; IBA

Genes annotated directly: enables, IEA (4):
- A0AAA9T4D8
- FITM1 (fat storage inducing transmembrane protein 1)
- NUDT19 (nudix hydrolase 19)
- NUDT7 (nudix hydrolase 7)

Identifier: GO:0010945
Parent terms: is a pyrophosphatase activity
